GO term: oxidoreductase activity, acting on paired donors, with incorporation or reduction of molecular oxygen
Species: Aspergillus nidulans FGSC A4
Database: Gene Ontology annotations
Description: Catalysis of an oxidation-reduction (redox) reaction in which hydrogen or electrons are transferred from each of two donors, and molecular oxygen is reduced or incorporated into a donor.
Identifier: GO:0016705
Parent terms: is a oxidoreductase activity
Child terms with annotated genes: 3-demethoxyubiquinol 3-hydroxylase activity (1); 2-oxoglutarate-dependent dioxygenase activity (45); oxidoreductase activity, acting on paired donors, with incorporation or reduction of molecular oxygen, NAD(P)H as one donor, and incorporation of two atoms of oxygen into one donor (2); oxidoreductase activity, acting on paired donors, with incorporation or reduction of molecular oxygen, NAD(P)H as one donor, and incorporation of one atom of oxygen (40); oxidoreductase activity, acting on paired donors, with incorporation or reduction of molecular oxygen, reduced flavin or flavoprotein as one donor, and incorporation of one atom of oxygen (12); oxidoreductase activity, acting on paired donors, with incorporation or reduction of molecular oxygen, reduced iron-sulfur protein as one donor, and incorporation of one atom of oxygen (3); oxidoreductase activity, acting on paired donors, with incorporation or reduction of molecular oxygen, another compound as one donor, and incorporation of one atom of oxygen (9); oxidoreductase activity, acting on paired donors, with oxidation of a pair of donors resulting in the reduction of molecular oxygen to two molecules of water (10); deoxyhypusine monooxygenase activity (1); FAD-dependent H3K4me/H3K4me3 demethylase activity (2)
Aspect: molecular function
Evidence codes: IEA electronic annotation

Genes annotated directly: enables, IEA (131):
ANIA_02851 ANIA_08358 ANIA_01598 stcF ANIA_10887 ANIA_01884 ANIA_06321 ausI apdE ANIA_07131 ANIA_10704 ANIA_06485 ANIA_08338 ANIA_00338 ANIA_09384 ANIA_02706 ANIA_08250 ANIA_10259 ANIA_05478 ANIA_05028 ausR ANIA_10613 ANIA_03349 ANIA_03609 ANIA_07932
ANIA_10101 ANIA_02320 cicH ANIA_08184 ANIA_05837 ANIA_04117 ANIA_05546 stcL ANIA_03275 ANIA_08078 ANIA_02607 ANIA_07399 ANIA_09214 ANIA_02347 ANIA_01794 ANIA_09007 ANIA_01676 ANIA_06835 ANIA_10950 ANIA_08952 ANIA_01397 ANIA_06787 ANIA_07881 ANIA_05553 ANIA_04002
ANIA_02040 ANIA_10389 ANIA_08283 ANIA_05335 ANIA_11220 ANIA_05433 ANIA_08451 ANIA_05665 ANIA_08309 ANIA_10435 ANIA_01737 ANIA_06414 ANIA_08437 ANIA_07522 stcS ANIA_03281 COQ6 ANIA_01901 ANIA_01748 ANIA_06407 ANIA_07773 ANIA_02727 ANIA_06320 alnD ANIA_00459
apdB ANIA_08510 ANIA_07772 ANIA_09313 ANIA_09296 ANIA_06101 ANIA_07969 ANIA_06434 ANIA_02596 ANIA_03256 ANIA_07554 ANIA_10811 ANIA_04986 ANIA_07359 ANIA_09210 ANIA_06057 ANIA_03272 fmaG ANIA_09191 ANIA_08615 ANIA_10888 ANIA_08139 ANIA_11142 ANIA_01601 ANIA_04643
ANIA_10479 ANIA_03497 ANIA_07066 asqL ivoC ANIA_01087 ppoA ANIA_08004 ANIA_08141 ANIA_01703 ANIA_03253 ANIA_09004 ANIA_02610 ANIA_11192 stcB ANIA_10028 ANIA_09030 ANIA_08438 ANIA_10617 ANIA_03917 erg5 ANIA_08919 ANIA_03225 ausG ANIA_00606
ANIA_08905 ANIA_10776 ANIA_08530 ANIA_02576 ANIA_05360 ANIA_10647

Further genes annotated to more specific terms (105):
alkB, ANIA_00025, ANIA_00027, ANIA_00051, ANIA_00077, ANIA_00215, ANIA_00526, ANIA_00881, ANIA_00888, ANIA_00918, ANIA_00949, ANIA_01037, ANIA_01060, ANIA_01877, ANIA_02075, ANIA_02197, ANIA_02198, ANIA_02200, ANIA_02390, ANIA_02527, ANIA_02558, ANIA_02629, ANIA_02655, ANIA_02668, ANIA_02830,
ANIA_02960, ANIA_03043, ANIA_03488, ANIA_03522, ANIA_03536, ANIA_03570, ANIA_03638, ANIA_03672, ANIA_03951, ANIA_04070, ANIA_04108, ANIA_04110, ANIA_04111, ANIA_04135, ANIA_04151, ANIA_04344, ANIA_04405, ANIA_04592, ANIA_04620, ANIA_05025, ANIA_05044, ANIA_05054, ANIA_05338, ANIA_05507, ANIA_05542,
ANIA_06051, ANIA_06130, ANIA_06424, ANIA_06484, ANIA_06506, ANIA_06731, ANIA_06739, ANIA_06973, ANIA_07060, ANIA_07228, ANIA_07251, ANIA_07415, ANIA_07418, ANIA_07568, ANIA_07782, ANIA_07893, ANIA_07953, ANIA_08206, ANIA_08211, ANIA_08370, ANIA_08435, ANIA_08537, ANIA_08579, ANIA_08592, ANIA_08656,
ANIA_08756, ANIA_08757, ANIA_08907, ANIA_09029, ANIA_09275, ANIA_09282, ANIA_10026, ANIA_10081, ANIA_10084, ANIA_10323, ANIA_10527, ANIA_10542, ANIA_10582, ANIA_10814, ANIA_10842, ANIA_10952, ANIA_11089, ANIA_11090, ANIA_11187, aof2, apdD, bna4, COQ7, erg1, fhpA,
hxnY, jhd1, lia1, stcW, sur2
